chemical synaptic transmission, postsynaptic
Gallus gallus, Gene Ontology annotations

The part of synaptic transmission occurring in the post-synapse: a signal transduction pathway consisting of neurotransmitter receptor activation and its effects on postsynaptic membrane potential and the ionic composition of the postsynaptic cytosol.

Identifier: GO:0099565
Synonyms: postsynaptic process involved in chemical synaptic transmission
Parent terms: is a cell surface receptor signaling pathway; is a nervous system process; part of chemical synaptic transmission
Child terms with annotated genes: excitatory postsynaptic potential (31); inhibitory postsynaptic potential (3)
Aspect: biological process
Evidence codes: IEA electronic annotation

Genes annotated directly: involved in, IEA (19):
- CHRNA1 (cholinergic receptor nicotinic alpha 1 subunit)
- CHRNA10 (cholinergic receptor, nicotinic, alpha 10 (neuronal))
- CHRNA2 (cholinergic receptor nicotinic alpha 2 subunit)
- CHRNA3 (cholinergic receptor nicotinic alpha 3 subunit)
- CHRNA4 (cholinergic receptor nicotinic alpha 4 subunit)
- CHRNA5 (cholinergic receptor nicotinic alpha 5 subunit)
- CHRNA6 (cholinergic receptor nicotinic alpha 6 subunit)
- CHRNA7 (cholinergic receptor nicotinic alpha 7 subunit)
- CHRNA8 (neuronal acetylcholine receptor subunit alpha-7-like)
- CHRNA9 (cholinergic receptor nicotinic alpha 9 subunit)
- CHRNB1
- CHRNB2 (cholinergic receptor nicotinic beta 2 subunit)
- CHRNB3 (cholinergic receptor nicotinic beta 3 subunit)
- CHRNB4 (cholinergic receptor nicotinic beta 4 subunit)
- CHRND (cholinergic receptor nicotinic delta subunit)
- CHRNG (cholinergic receptor nicotinic gamma subunit)
- EEA1 (early endosome antigen 1)
- INSYN1 (inhibitory synaptic factor 1)
- NOTCH1 (notch 1)

Complexes and other annotated entities (8):
- Neuronal nicotinic acetylcholine receptor complex, 3xalpha4-2xbeta2: involved in, IEA
- Muscle-type nicotinic acetylcholine receptor complex, alpha1-beta1-delta-gamma: involved in, IEA
- Neuronal nicotinic acetylcholine receptor complex, 2xalpha4-3xbeta2: involved in, IEA
- Neuronal nicotinic acetylcholine receptor complex, alpha9: involved in, IEA
- Neuronal nicotinic acetylcholine receptor complex, alpha9-alpha10: involved in, IEA
- Neuronal nicotinic acetylcholine receptor complex, alpha3-alpha6-beta2-beta3: involved in, IEA
- Neuronal nicotinic acetylcholine receptor complex, alpha7: involved in, IEA
- Neuronal nicotinic acetylcholine receptor complex, alpha3-alpha6-beta4: involved in, IEA

Further genes annotated to more specific terms (17):
- P2RX2 (purinergic receptor P2X 2)
- P2RX3 (purinergic receptor P2X 3)
- GLRB (glycine receptor beta)
- GLRA2 (glycine receptor alpha 2)
- GLRA3 (glycine receptor alpha 3)
- GRIN2B (glutamate ionotropic receptor NMDA type subunit 2B)
- LRRK2 (leucine rich repeat kinase 2)
- P2RX7 (purinergic receptor P2X 7)
- BEGAIN (brain enriched guanylate kinase associated)
- GRIN2C (glutamate ionotropic receptor NMDA type subunit 2C)
- P2RX1 (purinergic receptor P2X 1)
- P2RX4 (purinergic receptor P2X 4)
- GABRB3 (gamma-aminobutyric acid type A receptor beta3 subunit)
- P2RX5 (purinergic receptor P2X 5)
- GLRA1 (glycine receptor alpha 1)
- INSYN2A (inhibitory synaptic factor 2A)
- P2RX6 (purinergic receptor P2X 6)
